Gene list: gypb
Organism: Homo sapiens
Source: Harmonizome dataset GeneRIF Biological Term Annotations
Set type: biological term
Association: gene-biological term associations from literature-supported statements describing functions of genes
Measurement: association by literature curation
glycophorin B (MNS blood group). Glycophorins A (GYPA) and B (GYPB) are major sialoglycoproteins of the human erythrocyte membrane which bear the antigenic determinants for the MN and Ss blood groups. GYPB gene consists of 5 exons and has 97% sequence homology with GYPA from the 5' UTR to the coding sequence encoding the first 45 amino acids. In addition to the M or N and S or s antigens, that commonly occur in all populations, about 40 related variant phenotypes have been identified. These variants include all the variants of the Miltenberger complex and several isoforms of Sta; also, Dantu, Sat, He, Mg, and deletion variants Ena, S-s-U- and Mk. Most of the variants are the result of gene recombinations between GYPA and GYPB. Alternate splicing results in multiple transcript variants. [provided by RefSeq, Jan 2015] (NCBI Entrez Gene Database, 2994)

Genes (2):
- GYPA (glycophorin A (MNS blood group))
- GYPB (glycophorin B (MNS blood group))
